# SB 415286

Organism: Homo sapiens
Source: DSigDB
Evidence: PubChem bioassay activity

Targets (33):
- POLI (DNA polymerase iota): Potency 28.1838 uM
- EHMT2 (euchromatic histone lysine methyltransferase 2): Potency 1.5003 uM; Potency 3.5481 uM
- CYP3A4 (cytochrome P450 family 3 subfamily A member 4)
- PADI4 (peptidyl arginine deiminase 4)
- HTT (huntingtin)
- MPHOSPH8 (M-phase phosphoprotein 8): Potency 56.2341 uM
- HIF1A (hypoxia inducible factor 1 subunit alpha): Potency 12.5893 uM
- CDK5 (cyclin dependent kinase 5): AC50_uM 5.559 uM
- GFER (growth factor, augmenter of liver regeneration)
- GALR3 (galanin receptor 3)
- VDR (vitamin D receptor): Potency 44.6684 uM
- PABPC1 (poly(A) binding protein cytoplasmic 1)
- GSK3A (glycogen synthase kinase 3 alpha)
- ALDH1A1 (aldehyde dehydrogenase 1 family member A1): Potency 28.1838 uM
- RGS4 (regulator of G protein signaling 4): Potency 11.9173 uM
- CDK5R1 (cyclin dependent kinase 5 regulatory subunit 1): AC50_uM 5.559 uM
- CBX1 (chromobox 1): Potency 35.4813 uM
- FEN1 (flap structure-specific endonuclease 1): Potency 18.8876 uM
- CYP1A2 (cytochrome P450 family 1 subfamily A member 2)
- TRA (T cell receptor alpha locus)
- GSTO1 (glutathione S-transferase omega 1)
- PLA2G7 (phospholipase A2 group VII)
- MAPT (microtubule associated protein tau): Potency 7.9433 uM
- GSK3B (glycogen synthase kinase 3 beta): EC50_uM 0.2394 uM
- BAZ2B (bromodomain adjacent to zinc finger domain 2B): Potency 50.1187 uM
- TDP1 (tyrosyl-DNA phosphodiesterase 1): Potency 7.3078 uM; Potency 26.6086 uM
- GLS (glutaminase): Potency 10.0 uM
- DRD1 (dopamine receptor D1): Potency 5.1732 uM
- MCL1 (MCL1 apoptosis regulator, BCL2 family member)
- PSIP1 (PC4 and SRSF1 interacting protein 1)
- EIF4H (eukaryotic translation initiation factor 4H)
- POLK (DNA polymerase kappa): Potency 11.2202 uM
- POLB (DNA polymerase beta): Potency 11.2202 uM
